# ZNF286B (zinc finger protein 286B (pseudogene))

Organism: Homo sapiens
Source: ChEA3 tissue library, circulatory
Content: genes co-expressed with the factor in samples of this tissue

Co-expressed genes (300):
CNDP1, CEACAM22P, CCDC158, SLC36A2, GPR157, CHST5, AC002429.5, TDRD12, KLK11, FAM76A, C2orf68, CTD-2521M24.4, ITPRIPL1, MIXL1, VDAC1P8, POU2F3, CTD-2192J16.17, PGBD5, MOGAT3, MEFV, PCDHB1, CNR2, BCL2L14, CELF5, ZNF333,
TRIM72, PDGFA, RPSAP36, RP11-358L22.2, GCNT3, MTHFD2P1, IZUMO1, RP11-15G8.1, AICDA, KCNG4, ZBTB8B, ANKS1B, TLR10, SPATA17, SLC24A2, ZNF835, ZNF268, MYO15A, KB-1980E6.2, GPR37L1, PLD5, ZNF284, STK31, PCDHA5, AC000367.1,
TTLL2, SLC7A9, KLHL35, PLA2G4D, ZNF99, RP11-617J18.1, HMGN1P14, TMEM68, LYPD5, TTC22, RAD52, LIN52, HNF4A, CEP41, CTD-2369P2.10, CDKL1, SLC35F1, RPS13P2, GSDMA, AC136289.1, GPR35, CFAP107, DDX25, RP11-24B13.2, PDZD7,
NR6A1, EIF3EP2, DLX6, SLC60A2P1, RP11-480I12.9, KCNJ14, CTSW, ZNF280B, ADGRD2, LLNLF-187D8.1, POTEI, CCNB3P1, NUDT19, RP11-354K4.1, IBA57, GEMIN6, LRRC19, AC005176.2, ELAVL3, C10orf67, BSND, RNF222, UQCRHL, ARHGEF26, PPM1N,
RPL23AP87, MARCKSL1P2, IGHVII-20-3, DCD, RP11-209M4.1, ADD2, ABC7-42418200C9.1, RP11-484L7.1, AC073055.2, DDX52, GJD2, MTR, RP11-113I24.1, LRTM1, CIROZ, ZNF738, CAPN12, RP11-492D6.3, NOG, BICDL2, METTL2A, CTC-479C5.12, CRIPTO3, FAM124A, UNGP1,
OR51E2, CEPT1, AC006509.7, BCDIN3D, FKBP1C, TRAPPC2, MOBP, SIX3, RP5-1198O20.5, PHACTR3, TTC39C, AMER3, ALG14, STPG1, RP13-93L13.2, EIF4E, FAR2P1, DCLRE1C, ACVR2B, PLAG1, ARID3A, BTN3A2, PXYLP1, RP11-365F18.3, SLITRK2,
ZNF462, GSTO2, AC013474.4, RPS3AP46, KCNT1, APOOL, WDR36, ADH6, CNOT9, CHDH, MIX23, IQCN, SLC25A48, ZBTB8A, EEF1A1P31, CTC-543D15.1, RP1-296G17.3, ABC13-47656900H15.1, FFAR2, PAN3, B3GNT7, ANKRD36BP1, SULT1A1, PER2, GGT6,
GBP1P1, PPIL6, ETFBKMT, C1orf167, UBTFL9, AFMID, ST8SIA1, MARCHF6, HMGN2P17, RP1-190J20.2, MYO3B, ECT2L, AC007040.11, CYP1A2, ZC3HAV1, RP5-928E24.4, RIC8B, GCM1, CCR4, GAN, SLC25A45, SCYL3, ARF6, PCNX2, THRB,
OR7E162P, ANKS4B, SLC3A1, TPM4P1, CRIPT, LGI1, TBX6, RP11-629F19.1, RAPGEF4, CFAP251, RP11-503N18.5, EFCAB11, BCL11A, RAB2B, ZNF688, DCAKD, Z97634.3, CRB1, TTPA, SENP7, RP11-154D6.2, MARVELD3, CNEP1R1, TAT, CEP43,
RP11-34P1.1, NPAS3, FAM186A, LYPD4, ADAM29, C12orf60, RP11-451G4.2, PNPLA1, PATJ, SYT14, ZNF121, TBXA2R, ETV6, ZNF385C, FUT9, KLRK1, LDLRAD1, EIF5AP2, VWA5B1, PEAK3, FEM1A, OR9Q1, CEACAM8, AC068135.1, DLGAP5P1,
GEMIN8P3, KIR2DL5A, MRPS16P1, OR1AC1P, OR2AS1P, RP1-225L15.1, RPS19P6, TRAPPC2P10, TRBV5-2, NOS2P3, AARS1P1, ABC12-47043100G14.2, ABHD17AP7, AC003958.6, AC004062.2, AC004866.1, AC005040.3, AC005042.1, AC005176.1, AC005176.3, AC005178.1, AC005626.3, AC005741.2, AC005777.3, AC005794.1,
AC006070.12, AC006133.7, AC006328.1, AC006328.9, AC006335.10, AC006390.4, AC006499.9, AC007115.3, AC007322.1, AC007322.3, AC007322.5, AC007742.3, AC007967.2, AC007967.4, AC008622.1, AC008641.1, AC008984.7, AC009161.1, LINC03052, AC009237.6, AC009477.7, AC009480.4, AC009491.1, AC009892.2, AC009947.5
